microRNA set: GO0046449 creatinine metabolic process
Species: Mus musculus
Database: miEAA, miRWalk GO mature

microRNAs (1):
mmu-miR-466h-5p
